GO term: endocytic recycling
Species: Xenopus laevis
Database: Gene Ontology annotations
Description: The directed movement of membrane-bounded vesicles from endosomes back to the plasma membrane, a trafficking pathway that promotes the recycling of internalized transmembrane proteins.
Identifier: GO:0032456
Synonyms: retrograde transport, endosome to plasma membrane
Parent terms: is a endosomal transport; is a vesicle-mediated transport to the plasma membrane
Child terms with annotated genes: endosome to plasma membrane protein transport (2)
Aspect: biological process
Evidence codes: IEA electronic annotation; ISS sequence or structural similarity

Genes annotated directly (3):
- dennd1a.S (DENN domain containing 1A S homeolog): acts upstream of or within, ISS
- eipr1.L (EARP complex and GARP complex interacting protein 1 L homeolog): acts upstream of or within, ISS
- vps51.S (VPS51 GARP complex subunit S homeolog): acts upstream of or within, ISS

Genes annotated directly: acts upstream of or within, IEA (4):
- rab14.S (RAB14, member RAS oncogene family S homeolog)
- vps35l.S (VPS35 endosomal protein sorting factor like S homeolog)
- vps50.L (VPS50 EARP/GARPII complex subunit L homeolog)
- vps51.L (VPS51 GARP complex subunit L homeolog)

Further genes annotated to more specific terms (2):
vps35.L, vps35.S
